Organism: Pseudomonas aeruginosa PAO1
Source: Gene Ontology annotations
Aspect: molecular function
Evidence codes: IBA biological aspect of ancestor; IEA electronic annotation

Genes annotated directly (1):
- ppc: enables, IEA; IBA

GO term: phosphoenolpyruvate carboxylase activity
Catalysis of the reaction: phosphate + oxaloacetate = phosphoenolpyruvate + HCO3-.
Identifier: GO:0008964
Parent terms: is a phosphoenolpyruvate carboxykinase activity
